Disease: lethal congenital contracture syndrome 5
Species: Xenopus tropicalis
Database: Alliance of Genome Resources disease annotations
Description: A lethal congenital contracture syndrome characterized by decreased fetal movements, joint contractures, hypotonia, skeletal abnormalities with thin bones, and brain and retinal hemorrhages that has material basis in homozygous mutation in the DNM2 gene on chromosome 19p13.
Identifier: DOID:0061261
Synonyms: FETAL AKINESIA-CEREBRAL AND RETINAL HEMORRHAGE SYNDROME; LCCS5; lethal centronuclear myopathy, autosomal recessive
Parent terms: is a lethal congenital contracture syndrome
Evidence codes: IEA electronic annotation

Associated genes (1):
- dnm2 (dynamin 2): implicated via orthology, IEA based on DNM2 (Hsa)
